Organism: Homo sapiens
Source: Enrichr library DisGeNET
Set type: genes associated with a disease
Resource: https://www.disgenet.org

Genes (39):
- TOR1A (torsin family 1 member A)
- GBA1 (glucosylceramidase beta 1)
- CP (ceruloplasmin)
- AR (androgen receptor)
- PTEN (phosphatase and tensin homolog)
- ATXN3 (ataxin 3)
- SNCA (synuclein alpha)
- PDE10A (phosphodiesterase 10A)
- SYNM (synemin)
- APOE (apolipoprotein E)
- SPTLC1 (serine palmitoyltransferase long chain base subunit 1)
- RRAD (RRAD, Ras related glycolysis inhibitor and calcium channel regulator)
- PENK (proenkephalin)
- NOVA1 (NOVA alternative splicing regulator 1)
- PPARGC1A (PPARG coactivator 1 alpha)
- MAPT (microtubule associated protein tau)
- MSX1 (msh homeobox 1)
- LRRK2 (leucine rich repeat kinase 2)
- ATP1A3 (ATPase Na+/K+ transporting subunit alpha 3)
- CNR2 (cannabinoid receptor 2)
- GDNF (glial cell derived neurotrophic factor)
- SGCE (sarcoglycan epsilon)
- PINK1 (PTEN induced kinase 1)
- IGFALS (insulin like growth factor binding protein acid labile subunit)
- SLC6A3 (solute carrier family 6 member 3)
- FYN (FYN proto-oncogene, Src family tyrosine kinase)
- PRNP (prion protein (Kanno blood group))
- FMR1 (fragile X messenger ribonucleoprotein 1)
- MTX1 (metaxin 1)
- GRM1 (glutamate metabotropic receptor 1)
- TPH2 (tryptophan hydroxylase 2)
- NOS2 (nitric oxide synthase 2)
- HTT (huntingtin)
- SYNJ1 (synaptojanin 1)
- L1CAM (L1 cell adhesion molecule)
- SOD1 (superoxide dismutase 1)
- TNF (tumor necrosis factor)
- TH (tyrosine hydroxylase)
- PDE1B (phosphodiesterase 1B)

Gene set: Motor symptoms
